Transcription factor: DOT1L (DOT1 like histone lysine methyltransferase)
Species: Homo sapiens
Database: ChEA3 tissue library, pancreas
Content: genes co-expressed with the factor in samples of this tissue

Co-expressed genes (300):
BICRA PI4KAP2 FBRSL1 DOCK6 SRRM2 KMT2B ULK1 INPP5E AKAP17A ZNF316 MAP2K7 DVL3 ATN1 MGRN1 DENND4B CSNK1G2 TOP3B ZNF444 GGA3 KDM4B FAM193B CRTC1 PACS2 SNAPC4 MTA1
RP11-206L10.2 CAMSAP3 CLASRP ARHGAP33 PRR12 SLC25A29 LMBR1L REXO1 ABCC10 CC2D1A NCKAP5L KMT5C SIN3B PLXNB1 SPPL2B ACAP3 PTOV1 MNT CACTIN MUM1 ZNF710 MED25 RNF44 THBS3 MAU2
EHMT1 ZMIZ2 CCDC120 ZSWIM8 DCAF15 NELFA ANO8 RRP7BP MIER2 RP11-384K6.6 PLEKHH1 AP3D1 IFT140 INTS11 BTBD2 CCNL2 TMEM259 PIDD1 HGS KDM6B NEURL4 ATXN2L FBRS SELENOO ZNF335
SMARCA4 SEMA6C INPPL1 LZTS2 TMEM94 TEPSIN PPIL2 XAB2 AHDC1 RFX1 MINK1 STK11 ZNF513 RFNG ERF BRF1 PCGF3 DGKQ MED15 RTKN ZNF219 ABCD4 GGA1 SF3A2 CROCC
PICK1 LZTR1 CAPN10 STK36 CACNB3 SGSM2 PLXNA3 ZNF579 LENG8 MAPK8IP3 PGAP6 ATG16L2 ZDHHC8 AC093838.4 AKAP8L ANAPC2 UBALD1 POLRMT MICAL1 CARD10 TJAP1 ARFGAP1 MIDN PKD1P6 CIAO3
GRIPAP1 OTUD5 DDX51 WASH2P AGAP3 BRD4 GDPD5 RP11-274B21.3 DUS1L SNRNP70 EME2 SH2B1 HDAC10 FAM157A PRR5 GIGYF1 RGL3 NBEAL2 ABHD17A DIP2A DNAH1 ARHGAP39 NPIPA1 STRN4 ATG4B
RAB11FIP3 RHOT2 FZR1 RP11-274B21.2 NPEPL1 CIC FHIP2B PPP6R2 FAAP100 MAN2C1 UVSSA SETD5 TUBGCP6 MOV10 CASKIN2 MIB2 MBD3 LMTK3 LPAR2 KLHL17 UNK HIP1R TRAF4 SIX5 MED24
RP5-1187M17.10 FCHSD1 RAB40C MROH1 ZNF276 WASH6P FBXL19 BRAT1 NDOR1 PRRT2 CRAMP1 PRKD2 ARHGEF16 PLEKHH3 SEMA4C IL11RA CCDC57 HDAC7 OBSL1 PKD1 PROSER3 ZACN MIGA2 ATP13A1 ZBTB48
C1orf159 CTBP1 E4F1 ZSWIM4 ACIN1 NOTCH1 DMWD ILF3 DHX34 AGAP6 AHSA2P LRSAM1 TBC1D10B TRABD TAF1C IDUA SBF1 MZF1 PIK3C2B CLSTN3 LPIN3 TSC2 TRIM11 PLEKHG6 LLGL2
CEP170B LUC7L CLK2 GTF2IRD1 EGFL8 KIFC2 PABPN1 ANKRD11 PIGQ EPS8L2 PCBP4 TEAD3 HEXD PFKL EPHA1 CABIN1 AGAP4 MRI1 HDAC6 DGCR8 ENGASE RABL2A DRC4 TBC1D17 NAA60
WDR90 TYK2 LRCH4 HES4 GOLGA8B ZNF692 POFUT2 UCKL1 SYNGAP1 TECPR1 LMF2 PCED1A CYTH2 PPP1R12C RGS12 TLE2 TRPV1 JMJD7-PLA2G4B ESRP2 SMARCC2 SH2D3A TCF3 DNASE1 DENND6B CNKSR1
EBF4 ATXN7L2 EML3 LY6G5B CICP14 GTF2IP20 PTPN23 NSUN5P1 ANO9 TRAPPC14 NUMBL CAPN15 EDC4 CEP131 COQ8B RNF31 KMT2D TRMT2A RALGDS TMEM198B RANBP3 TBKBP1 CDK10 LAMB2 TRIM3
